Organism: Mus musculus
Source: miEAA, MNDR precursor

microRNAs (1):
mmu-mir-155

microRNA set: Lymphocytic choriomeningitis
